# GOBP_NUCLEOSOME_ORGANIZATION

Organism: Homo sapiens
Source: MSigDB 2026.2.Hs, GO biological process

nucleosome organization

Members (122):
ASF1A, ATAD2, ATAD2B, BAZ1A, CABIN1, CHAF1A, CHAF1B, CHD1, CHD2, CHRAC1, DNAJC9, GRWD1, H1-0, H1-1, H1-10, H1-2, H1-3, H1-4, H1-5, H1-6, H1-8, H1-9P, H2AB1, H2AB2, H2AB3,
H2AC25, H2AX, H2BC1, H2BC10, H2BC11, H2BC13, H2BC14, H2BC15, H2BC21, H2BC3, H2BC4, H2BC6, H2BC7, H2BC8, H2BC9, H3-3A, H3-3B, H3-4, H3C1, H3C10, H3C11, H3C12, H3C13, H3C14, H3C15,
H3C2, H3C3, H3C4, H3C6, H3C7, H3C8, H4C1, H4C11, H4C12, H4C13, H4C14, H4C15, H4C16, H4C2, H4C3, H4C4, H4C5, H4C6, H4C7, H4C8, H4C9, HIRA, HMGA1, HMGB2, HP1BP3,
KAT6A, KAT6B, LIN54, MACROH2A1, MACROH2A2, MCM3AP, MPO, NAA60, NAP1L1, NAP1L2, NAP1L3, NAP1L4, NAP1L5, NAP1L6P, NASP, NFE2, NPM1, PADI4, POLE3, RSF1, SART3, SET, SETD2, SETSIP, SHPRH,
SMARCA5, SMARCE1, SOX9, SPTY2D1, SSRP1, SUPT16H, SUPT6H, TNP1, TSPY1, TSPY10, TSPY2, TSPY3, TSPY4, TSPY8, TSPY9, TSPYL1, TSPYL2, TSPYL4, TSPYL5, TSPYL6, UBN1, UBN2

Exact source: GO:0034728
